positive regulation of apoptotic cell clearance (GO:2000427)
Caenorhabditis elegans, WormEnrichr library GO Biological Process 2018

Set type: genes annotated to a Gene Ontology biological process

Genes (15):
- abi-1 (SH3 domain-containing protein)
- ced-1 (Cell death abnormality protein 1)
- ced-10 (Ras-related protein ced-10)
- ced-12 (Cell death abnormality protein 12)
- ced-2 (Cell death abnormality protein 2;SH3 domain-containing protein)
- ced-5 (Dedicator of cytokinesis protein 1)
- ced-6 (Cell death protein 6)
- ced-7 (ABC transporter ced-7;ABC transporter domain-containing protein)
- gsk-3 (Glycogen synthase kinase-3)
- jph-1 (Junctophilin-1)
- mom-5 (Protein mom-5)
- nrf-5 (Nose resistant to fluoxetine protein 5)
- pat-2 (Integrin alpha pat-2)
- stim-1 (Stromal interaction molecule 1)
- vps-34 (Phosphatidylinositol 3-kinase catalytic subunit type 3)
